Organism: Homo sapiens
Source: miEAA, miRTarBase mature

microRNAs (10):
hsa-miR-130b-5p, hsa-miR-20a-3p, hsa-miR-3156-5p, hsa-miR-4753-3p, hsa-miR-4793-5p, hsa-miR-501-5p, hsa-miR-5196-3p, hsa-miR-544a, hsa-miR-6738-3p, hsa-miR-6888-5p

microRNA set: SVEP1
